15466718-Table2
Homo sapiens, Harmonizome dataset GeneSigDB Published Gene Signatures

Study: PMID:15466718
Link: http://genesigdb.org/genesigdb/signaturedetail.jsp?signatureId=15466718-Table2
Set type: PubMedID
Association: gene-PubMedID associations by PubMedID of publication reporting gene signature
Measurement: association by data aggregation

Genes (41):
CSNK1D, FIP1L1, NRDC, AP1G1, EIF3B, SF3B3, OGFR, FLII, DDB1, SPTAN1, GOSR2, ANAPC2, CSNK1G2, WDR6, UBE2I, ELP2, TYRO3, SART1, NUP50, GLIPR2, BIN1, PSMD3, WWC1, UBN1, NONO,
CDC23, PAN2, BTRC, PROS1, SMARCA4, UBA1, CTTN, POLR3A, HDAC6, DLST, DDX54, CYB5B, BMS1, ACIN1, ARRB1, EHMT2
